# CNTFR-CLCF1 complex

Organism: Sus scrofa
Source: Gene Ontology annotations
Aspect: cellular component
Evidence codes: IBA biological aspect of ancestor; IEA electronic annotation

A protein complex that is composed of two soluble ciliary neurotrophic factor receptor alpha subunits (product of the CNTFR gene) and two molecules of cardiotrophin-like cytokine factor 1 (product of the CLCF1 gene). The complex is secreted into the extracellular space.

Genes annotated directly (2):
- CLCF1 (cardiotrophin like cytokine factor 1): part of, IBA; IEA
- CNTFR (ciliary neurotrophic factor receptor): part of, IBA; IEA

Identifier: GO:0097059
Parent terms: is a extracellular protein-containing complex
